Gene set: PMC4348071 F1
Species: Homo sapiens
Database: Enrichr library PFOCR Pathways 2023
Study: PMC4348071
Set type: genes read from a pathway figure of a published paper
Resource: https://pfocr.wikipathways.org/

Genes (28):
AKT1, CASP8, CCND1, CDKN2A, EGFR, FAT1, HRAS, MAML1, MTOR, NOTCH1, NOTCH2, NUMB, PDK1, PIK3CA, PIK3CG, PIK3R1, PRKAA1, PRKAA2, PTEN, RHEB, RICTOR, RPS6KB2, STK11, TP53, TP63,
TRP63, TSC1, TSC2
